Gene set: daidzein TTD 00007423
Species: Homo sapiens
Database: Enrichr library DSigDB
Set type: genes related to a drug: targets, kinase assay hits, perturbation signatures and literature links
Resource: http://tanlab.ucdenver.edu/DSigDB/DSigDBv1.0/

Genes (21):
AHR, AKR1B1, ATAD5, CYP1A2, CYP2C19, CYP2C9, CYP2D6, ESR1, ESR2, HSD17B10, MRGPRX1, NFE2L2, NPC1, NR1I2, NR3C1, PIM2, RAB9A, RACGAP1, SMN1, SMN2, TP53
